Set: CHEMBL460515 TTD 00005964
Species: Homo sapiens
Database: Enrichr library DSigDB
Set type: genes related to a drug: targets, kinase assay hits, perturbation signatures and literature links
Resource: http://tanlab.ucdenver.edu/DSigDB/DSigDBv1.0/

Genes (14):
APP, BAZ2B, HPGD, MAPT, MMP13, NFKB1, NFKB2, NPC1, NR0B1, NR5A1, RACGAP1, RELA, STAT1, STAT3
